Relations of Homo sapiens HAPLN4 in curated interaction databases, through Pathway Commons

HAPLN4 interacts with LINC00839 (BioGRID) [PMID 30631154]; SYVN1 (BioGRID) [PMID 32738194].